hypertrophic cardiomyopathy 15
Rattus norvegicus, Rat Genome Database disease ontology annotations

A familial hypertrophic cardiomyopathy that has material basis in heterozygous mutation in the vinculin gene (VCL) on chromosome 10q22.

Identifier: DOID:0110321
Synonyms: cardiomyopathy familial hypertrophic 15; CMH15
Parent terms: is a familial hypertrophic cardiomyopathy
Evidence codes: ISO sequence orthology

Genes annotated directly (1):
- Vcl (vinculin): ISO from CTD; ISO from OMIM; ISO from ClinVar PMID:16199547
